Organism: Mus musculus
Source: DoRothEA, low-confidence levels D and E
Confidence scale: A (highest, curated) to E (lowest, predicted from motifs or co-expression)

Confidence E, positive mode of regulation (459):
Mrpl49, Larp7, Rnf14, Bhlhe40, Dnajc30, Yju2, Prdm4, Son, Cd163, Sephs2, Wbp1l, Gsr, Zdhhc4, Ift70b, Nabp2, Arhgap35, Stard7, Ift70a2, Srr, Ripk1, Snip1, Kdm3b, Urb2, Cstf2t, Ctr9,
Gpn1, Abcd1, Zfp668, Klhl11, Lrrc47, B3galt6, Guk1, Lrr1, Pofut1, Atp6v1c2, Tmem127, Sumo3, Vps11, Supt16, Trim21, Mettl13, Pcdhgc3, Eapp, Eid2, Ik, Taco1, Zbtb42, Coa7, Rnf123, Acot5,
Zfp764l1, Masp2, Cant1, Myg1, Ints14, Cenpb, Ift22, Peg12, Zfp729a, Cul1, Polr1b, Kat5, Tmem203, Abraxas2, Ipo13, Zswim3, Pex11b, Smu1, Psen1, Vegfa, Polr2d, Kifbp, Zkscan4, Phax, Mtor,
Bloc1s4, Srrd, Tex261, Cgrrf1, Ap3s2, Pex12, Gtf3c4, Rtcb, Pigs, Tada2b, Slu7, Taf6l, Adi1, Slc25a38, Dazap2, Pigw, Mlycd, Zfp759, Gcc1, Tfam, Alkbh4, Aplp2, Fam168b, Ankrd37, Mon1b,
Zfp777, Irf2bpl, Mrpl36, Arrdc3, Gtf2e1, Zbtb24, Dpf2, Unc50, Cbll1, Hnrnpa0, Tecpr2, Polr3h, E2f6, Rnf26, Smc1a, Bloc1s3, Zc3h13, Med18, Kctd18, Klf10, Naif1, Raver1, Rps6ka2, Mrps11, Fam50b,
Gosr1, Alg1, Methig1, Thap11, Ppp1r8, Vps26c, Snapc5, Fam222b, Tmt1a, Riox1, Acot3, Ip6k1, Urod, Pigc, Rnf25, Terf2, Hnrnpul1, Mrm2, Slc17a5, Ubr7, Nif3l1, Nudt16, Pskh1, Hps6, Kansl2,
Pink1, Zscan29, Zscan25, Rpusd2, Plpp6, Cpsf3, Cd14, Tor1b, Zfy1, Tirap, Jagn1, Zfat, Vmp1, Snrnp200, Aar2, Mad2l1bp, Zfp661, Prmt6, Akt1s1, Zcchc3, 1700088E04Rik, Tmem109, Fastkd3, Sun2, Mul1,
Ncbp2as2, C3ar1, Sin3a, Ctnnbl1, Nfatc3, Zdhhc24, Usp22, Ccdc87, Tmem150c, Gpcpd1, Tor1a, Chd8, Samhd1, Tmt1a3, Zfp398, Rbm15b, Mgat2, Aste1, Suv39h1, Extl3, Mars2, Hyls1, Med1, Acot1, Ice1,
Ccdc127, Ncoa4, Pitpna, Trim32, Mettl16, Sf3a1, Pole3, Zfp94, Mpeg1, Elp3, Hif1an, Slc61a1, Ddx20, Elac1, Keap1, Ndn, Tyw2, Usp19, Frg1, Slc35b4, Med22, Fbxw2, Dda1, Trmt10c, Ipo9,
Tspyl5, Psmf1, Zfp324, Tnfaip8l2, Znhit2, Pars2, Virma, Fbxo9, Ado, Tbcc, Zfp459, Ddx28, Tm9sf1, Zik1, Trmt5, Smcr8, Atxn1l, Ercc4, Trp53rkb, Tgfbrap1, Adh5, Ganab, Vapb, Prdm11, Acot2,
Tmem186, Polr2c, Ints5, Fadd, Zkscan2, Amfr, Ccdc71, M6pr, Dcaf7, Snap29, Ufsp1, Rpl7l1, Sco1, Mrps17, Zc3h4, Zhx3, Chst14, Tspan3, Faf1, Brd3os, Nfyb, Wdr35, Dis3l, Tmem248, Ep300,
Klhl10, Dhdds, Zfp319, Aimp2, Sdad1, Nubp1, Thap7, Zc3hc1, Ncoa5, Vsig4, Ccny, Mfap1a, Zbed3, Dclre1b, Vac14, Zfy2, Mepce, Zfp281, Zbtb6, Fam32a, Zfp65, Gpr34, Zfp764, Zc3h10, Zkscan3,
Snx17, Sprtn, Ubiad1, Ngrn, Fastkd5, Zfp458, Sf3a3, Zfp740, Tsn, Ephb4, Mrpl10, BC005624, Ascc1, Zswim1, Msantd4, Faf2, Fut4, Cstf1, Qng1, Washc5, Tmt1a2, Arl2bp, Med29, Sf3b4, Spata2,
Zfp629, Kbtbd4, Zfp574, Ppm1g, Rbbp4, Mrps23, Nscme3l, Vps18, Thumpd3, Zfp78, Gde1, Emc4, Zfp746, Trim8, Rnf40, Pheta2, Atg9a, Gpatch3, Sephs1, Unc119b, Cyren, Pigt, Gpn2, Utp3, Zfp287,
Zfp763, Gimap6, Asb13, Frat1, 1110059G10Rik, Ap5s1, Usp27x, Sec22c, Mapkap1, Psmd4, Brap, Fbxl5, Naglu, Rraga, Pfpl, Rnf139, Bcl9, Thumpd1, Asb8, Tusc1, Atp6v0d1, Ftsj3, Toe1, Brf2, Ddx54,
Dbr1, Brpf1, Setd1b, Ift70a1, Trp53rka, Zfp174, Atxn7l3b, Mxd1, Zfp687, Airim, Gspt2, Zfp712, Tmx4, Cnot11, Atmin, Ddx24, Tspyl1, Tcim, Zfp748, Dnajc14, Ankrd40, Mief1, Nfic, Cyp20a1, Polr3c,
Mtnap1, Dhx8, Homez, Jade2, Twnk, Rtl6, Rnaseh1, BC004004, Cdc42ep4, Palb2, Herc2, Saysd1, Bbs12, Msrb1, Nrl, Rnf31, Champ1, Tfip11, Dnttip1, Mfap1b, D17H6S53E, Lcmt2, Wdr82, Actrt3, Cers2,
Klhl26, Abt1, Clptm1, Pop4, Pik3r1, Cpped1, Gimap7, Fech, Zbtb39, Bud13, Gemin6, Tmem115, Apc2, Pigbos1, Commd5, Rnf220, Tmem192, Dolk, Clp1, Atrn, Uck1, Nudt16l2, Ublcp1, Umps, Rpp14,
Usp5, Zfp729b, Ift54, Mocs3, Baz1b, Ythdf2, Zfp646, Ess2, Zmiz1

Transcription factor: Zfp689 (zinc finger protein 689)
